Organism: Mus musculus
Source: Enrichr library MGI Mammalian Phenotype Level 4 2024
Set type: genes associated with a phenotype
Resource: http://www.informatics.jax.org/

Genes (9):
- Hes7 (hes family bHLH transcription factor 7)
- Cep57 (centrosomal protein 57)
- Loxl3 (lysyl oxidase-like 3)
- Mycn (Mycn proto-oncogene, bHLH transcription factor)
- Tbx6 (T-box 6)
- Bmper (BMP-binding endothelial regulator)
- Lfng (LFNG O-fucosylpeptide 3-beta-N-acetylglucosaminyltransferase)
- Clec3b (C-type lectin domain family 3, member b)
- Nkx3-2 (NK3 homeobox 2)

Set: Abnormal Vertebral Body Development MP:0005227
